Organism: Macaca mulatta
Source: Gene Ontology annotations
Aspect: biological process
Evidence codes: IEA electronic annotation

Genes annotated directly: involved in, IEA (4):
- CTBP2 (C-terminal binding protein 2)
- KLF2 (KLF transcription factor 2)
- NR2C1 (nuclear receptor subfamily 2 group C member 1)
- TRIM16 (tripartite motif containing 16)

GO term: positive regulation of retinoic acid receptor signaling pathway
Any process that activates or increases the frequency, rate or extent of retinoic acid receptor signaling pathway activity.
Identifier: GO:0048386
Synonyms: positive regulation of RAR signaling pathway; positive regulation of retinoic acid receptor signalling pathway; up regulation of retinoic acid receptor signaling pathway; up-regulation of retinoic acid receptor signaling pathway; upregulation of retinoic acid receptor signaling pathway
Parent terms: is a regulation of retinoic acid receptor signaling pathway; is a positive regulation of intracellular signal transduction
Regulates: positively regulates retinoic acid receptor signaling pathway
